Transcription factor: HOXB9 (homeobox B9)
Species: Homo sapiens
Database: ChEA3, ARCHS4 co-expression library
Content: the 300 genes whose expression follows the factor's most closely across public RNA-seq samples

Co-expressed genes (300):
HOXB8, ABCB10P4, HOXB6, PRAME, MDC1, HOXB3, CIZ1, CPED1, ALDH1A2, SSX1, NUP214, OR51B4, ADAMTS14, PRRC2A, FAM178B, HIRA, CTCFL, SAGE1, VARS1, HOXC4, GAGE1, OR51B5, KCNH2, HOXB4, CDC45,
SSRP1, AK2, GAGE2E, HIC2, RPL23AP42, CRKL, SLC6A8, MAZ, POM121, RHOXF2, EEF2, PHF19, HCFC1, RPL23AP47, BCOR, NOC2L, RCC1, PKLR, ZNF768, HOXB5, U2AF2, VWDE, GTPBP2, HOXD13, BAG6,
TOMM20, ATXN2L, PA2G4, PKN3, NUP205, KDM5C, HNRNPL, ADAMTSL4, KMT5A, PRPF8, UBAC1, ZNF703, SLC1A5, UBR4, LRRC59, SMC1A, HK1, EXO1, PPIL2, SRCAP, HNRNPUL1, YBX1, RAC3, IRS4, FAR2P4,
INCENP, GANAB, AARS1, KIFC1, DAZAP1, KIF2C, ILF3, ATAD3A, LMNB2, NCAPG2, GCN1, POLE, HBE1, HBZ, PYCR1, IRAK1, XKR3, ABL1, SPEN, RNF40, TRAP1, SRRM2, CDC25A, PRPF19, HDGF,
TRIM28, YARS1, IGF2BP1, KPNB1, ZNF598, TICRR, CDT1, PBX2, SLC4A2, HOXD10, IPO7, CAD, KHSRP, SND1, CKAP5, GAGE2A, SF3A2, LARP1, TAF15, AP2B1, ZNF664, POLD1, EEF1G, GART, RCC2,
REPIN1, GOLGA2P7, SNRNP200, MTA2, DHFR, SNRPA, TMUB1, AMOT, MED15, RPL4, SSX2, PIM1, RPS2, PI4KAP2, HMGA1, RHAG, MEIOB, GATA1, PARP1, TTLL12, UBQLN4, NUP153, CARM1, CNOT1, DNM2,
YDJC, NONO, SERBP1, SLC7A1, VENTXP3, FBXL19, UBAP2L, XPO5, PICALM, HNRNPA3, ACIN1, CHERP, RANBP1, LMNB1, UBA1, SMARCC1, STIP1, LONP1, TPX2, SF3A1, CS, PSMD3, FADS1, RUMY3, NMU,
ANP32B, CHML, SETD1A, CHD4, SIGLEC26P, MAGEB1, STRN4, HOXA5, DDX21, DDX11, NCAPD2, PRKCSH, HDAC1, SSX3, EPRS1, EMD, HUWE1, ANKS6, NSD2, ZNF503, CCNA2, GABRE, CSAG1, SUPT6H, FANCI,
SYMPK, RUMY4, EIF3B, NUP188, MDH2, HNRNPAB, SEPTIN8, EIF4G1, SF3B3, CNOT3, POM121C, FOXC1, CDK16, ASNS, HYOU1, RAVER1, EIF2AK1, GARS1, RECQL4, PRKDC, CSNK1E, GTSF1, MYBBP1A, HOXC6, ANKRD52,
MYBL2, ORC1, ANP32A, PYCR2, DGCR8, MAPK1, HEPH, SPAG5, PRRC2B, CT55, ZNF777, LDB1, NUP210, MTA1, CPSF1, NCAPD3, GSE1, TRRAP, SRRT, SLC39A7, SF3B2, CLUH, UBA2, MAGEA12, HNRNPU,
TCOF1, CEP85, EIF3C, GTF3C1, SMG5, MCM7, NET1, ZNF282, UBE2L3, HOXB2, IQGAP3, NCR3LG1, MAGEC1, PAICS, ESPL1, MAGEC2, TRAF7, SCRIB, ATF4, BLTP2, MAGEA3, SREBF2, MAGEA6, PES1, MCM4,
CHAF1A, RUMY2, KMT2D, KHDRBS1, FBL, CCT7, DDB1, TAOK2, GATAD2A, PRC1, UBE2S, SMARCA4, UBE2M, NEMP1, JPT2, ZDHHC8, PLK1, AGPAT1, HOXD11, MT-ND4, ERF, GRIN2D, HOXA10, CPSF7, CBS
